Organism: Aspergillus nidulans FGSC A4
Source: Gene Ontology annotations
Aspect: molecular function
Evidence codes: IBA biological aspect of ancestor

Genes annotated directly (1):
- ANIA_00275: enables, IBA

GO term: L-cystine transmembrane transporter activity
Enables the transfer of L-cystine from one side of a membrane to the other.
Identifier: GO:0015184
Parent terms: is a sulfur amino acid transmembrane transporter activity; is a L-amino acid transmembrane transporter activity; is a modified amino acid transmembrane transporter activity
